microRNA set: Gnathostomata
Species: Mus musculus
Database: miEAA, MirGeneDB node family precursor

microRNAs (7):
- mmu-mir-1306
- mmu-mir-139
- mmu-mir-150
- mmu-mir-191
- mmu-mir-214
- mmu-mir-32
- mmu-mir-425
